cell surface receptor signaling pathway via STAT
Xenopus tropicalis, Gene Ontology annotations

An intracellular signal transduction process in which STAT proteins (Signal Transducers and Activators of Transcription) convey a signal to trigger a change in the activity or state of a cell. The STAT cascade begins with receptor activation followed by activation of STAT proteins by kinases. It proceeds through STA dimerization and subsequent nuclear translocation of STAT proteins, and ends with regulation of target gene expression by STAT proteins.

Identifier: GO:0097696
Synonyms: kinase activated-STAT cascade; kinase-STAT cascade; receptor signaling pathway via STAT; STAT signalling pathway
Parent terms: is a cell surface receptor signaling pathway
Child terms with annotated genes: cell surface receptor signaling pathway via JAK-STAT (18)
Aspect: biological process
Evidence codes: IBA biological aspect of ancestor; IEA electronic annotation

Genes annotated directly (2):
- clcf1 (cardiotrophin like cytokine factor 1): acts upstream of or within, IEA
- epo (erythropoietin): involved in, IBA

Further genes annotated to more specific terms (17):
ifnl3, ifnl3.4, jak1, jak2, jak3, LOC100329164, LOC101734074, LOC101734966, LOC116407635, stat1, stat2, stat3, stat3.2, stat4, stat5b, stat6, tyk2
